# prednisolone acetate

Organism: Homo sapiens
Source: DSigDB
Evidence: approved drug, ChEMBL activity

Targets (1):
- NFE2L2 (NFE2 like bZIP transcription factor 2): Potency 51.7 nM
